INTS3 (Homo sapiens): relations recorded in curated interaction databases

INTS3 interacts with ADORA3 (BioGRID) [PMID 26186194]; AKT1 (BioGRID) [PMID 24462114]; ALDH3A2 (BioGRID) [PMID 26186194]; APP (BioGRID) [PMID 21832049]; ATR (BioGRID) [PMID 25916848]; ATRIP (BioGRID) [PMID 25916848]; BLM (IntAct) [PMID 28506294]; BRD4 (BioGRID) [PMID 30554943]; BTNL9 (BioGRID) [PMID 33961781]; CAPZA2 (IntAct/BioGRID) [PMID 26496610]; CD70 (IntAct/BioGRID) [PMID 28514442, 33961781]; CDC5L (IntAct/BioGRID) [PMID 20467437]; CDK7 (BioGRID) [PMID 36042349]; CDS2 (BioGRID) [PMID 35271311]; CIC (BioGRID) [PMID 29844126]; COMTD1 (IntAct/BioGRID) [PMID 26186194, 28514442, 33961781]; COPB2 (BioGRID) [PMID 35831314]; CPNE2 (IntAct/BioGRID) [PMID 28514442, 33961781]; CTDP1 (BioGRID) [PMID 16239144]; CUL3 (BioGRID) [PMID 35563538]; DBNL (BioGRID) [PMID 35831314]; DCPS (BioGRID) [PMID 29478914]; DCTN5 (BioGRID) [PMID 35831314]; DNAI2 (BioGRID) [PMID 33961781]; DNAJB6 (BioGRID) [PMID 33961781].
INTS3 interacts with E2F3 (IntAct) [PMID 22157815]; EED (BioGRID) [PMID 24457600]; EEF1AKMT3 (BioGRID) [PMID 33961781]; EFTUD2 (BioGRID) [PMID 28515276]; ELAVL1 (BioGRID) [PMID 19322201]; ESR2 (BioGRID) [PMID 29509190]; EZH2 (BioGRID) [PMID 27634302]; FAF2 (BioGRID) [PMID 26186194]; FOXL1 (IntAct/BioGRID) [PMID 25609649]; GANAB (BioGRID) [PMID 35831314]; GLCE (BioGRID) [PMID 33961781]; GPR17 (BioGRID) [PMID 33961781]; GPR45 (BioGRID) [PMID 33961781]; GYPA (BioGRID) [PMID 33961781]; H2BC10 (BioGRID) [PMID 34079125]; H2BC21 (BioGRID) [PMID 35271311]; H2BC4 (BioGRID) [PMID 34079125]; H2BC6 (BioGRID) [PMID 34079125]; H2BC7 (BioGRID) [PMID 34079125]; H2BC8 (BioGRID) [PMID 34079125]; H4C1 (BioGRID) [PMID 30804502]; H4C11 (BioGRID) [PMID 30804502]; H4C12 (BioGRID) [PMID 30804502]; H4C13 (BioGRID) [PMID 30804502]; H4C14 (BioGRID) [PMID 30804502].
INTS3 interacts with H4C15 (BioGRID) [PMID 30804502]; H4C16 (BioGRID) [PMID 30804502]; H4C2 (BioGRID) [PMID 30804502]; H4C3 (BioGRID) [PMID 30804502]; H4C4 (BioGRID) [PMID 30804502]; H4C5 (BioGRID) [PMID 30804502]; H4C6 (BioGRID) [PMID 30804502]; H4C8 (BioGRID) [PMID 30804502]; H4C9 (BioGRID) [PMID 30804502]; HMGA1 (BioGRID) [PMID 35271311]; HMGB1 (BioGRID) [PMID 35831314]; HMGN5 (BioGRID) [PMID 35271311]; HNRNPCL2 (BioGRID) [PMID 33961781]; HNRNPL (BioGRID) [PMID 28611215]; HSP90B1 (BioGRID) [PMID 35831314]; HSPA8 (BioGRID) [PMID 32687490]; INIP (BioGRID) [PMID 19683501, 22939629, 26344197]; INTS1 (BioGRID) [PMID 20133760, 26344197]; INTS10 (BioGRID) [PMID 16239144, 20133760]; INTS11 (IntAct/BioGRID) [PMID 20133760, 28396433]; INTS12 (BioGRID) [PMID 20133760]; INTS13 (BioGRID) [PMID 20133760]; INTS14 (BioGRID) [PMID 20133760, 35271311]; INTS15 (BioGRID) [PMID 20133760]; INTS2 (BioGRID) [PMID 20133760].
INTS3 interacts with INTS4 (BioGRID) [PMID 20133760]; INTS5 (BioGRID) [PMID 20133760]; INTS6 (IntAct/BioGRID) [PMID 20133760, 23986477, 28514442, 33434574, 33961781, 34004147]; INTS6L (BioGRID) [PMID 20133760]; INTS7 (BioGRID) [PMID 20133760]; INTS8 (BioGRID) [PMID 20133760]; INTS9 (BioGRID) [PMID 20133760, 35271311]; KIR2DL4 (BioGRID) [PMID 33961781]; KLK15 (BioGRID) [PMID 33961781]; LPAR6 (BioGRID) [PMID 26186194]; LSM3 (BioGRID) [PMID 33961781]; MFSD4A (BioGRID) [PMID 33961781]; NABP1 (IntAct/BioGRID) [PMID 19683501, 20133760, 26496610]; NABP2 (IntAct/BioGRID) [PMID 19683501, 20133760, 21227926, 23986477, 26344197, 26496610 and 2 more]; NAIF1 (BioGRID) [PMID 20133760]; NFKB1 (IntAct) [PMID 20195357]; NPAS1 (BioGRID) [PMID 33961781]; NR2C2 (BioGRID) [PMID 30463901]; NR3C1 (BioGRID) [PMID 31182584]; NRF1 (BioGRID) [PMID 35831314]; NTRK1 (BioGRID) [PMID 25921289]; NUCKS1 (BioGRID) [PMID 35271311]; NUMA1 (BioGRID) [PMID 35271311]; OCIAD1 (BioGRID) [PMID 33961781]; OGFOD1 (BioGRID) [PMID 35831314].
INTS3 interacts with PIH1D1 (BioGRID) [PMID 28515276]; PLCH1 (BioGRID) [PMID 35831314]; PLEKHA4 (BioGRID) [PMID 31091453]; PNKD (IntAct/BioGRID) [PMID 26186194, 28514442]; POLR2A (BioGRID) [PMID 20133760, 35831314]; POLR2B (BioGRID) [PMID 20133760, 35271311, 35831314]; POLR2C (BioGRID) [PMID 20133760, 34079125]; POLR2D (BioGRID) [PMID 20133760]; POLR2E (BioGRID) [PMID 20133760, 35271311]; POLR2F (BioGRID) [PMID 35271311]; POLR2G (BioGRID) [PMID 20133760]; POLR2H (BioGRID) [PMID 20133760, 35271311]; POLR2I (BioGRID) [PMID 35271311]; POLR2J (BioGRID) [PMID 17643375, 20133760, 35271311]; POLR2K (BioGRID) [PMID 35271311]; PPP2CA (IntAct/BioGRID) [PMID 28330616, 34004147, 35271311]; PPP2CB (BioGRID) [PMID 20133760]; PPP2R1A (IntAct/BioGRID) [PMID 20133760, 26496610, 28330616]; PPP2R1B (BioGRID) [PMID 20133760]; QKI (BioGRID) [PMID 33961781]; RBBP4 (BioGRID) [PMID 35831314]; RNF4 (BioGRID) [PMID 29180619]; RP2 (BioGRID) [PMID 26186194]; RPA1 (BioGRID) [PMID 24332808]; RPA2 (BioGRID) [PMID 24332808].
INTS3 interacts with RPA3 (BioGRID) [PMID 24332808]; RPAP2 (BioGRID) [PMID 17643375]; S1PR4 (BioGRID) [PMID 33961781]; SIGLECL1 (IntAct/BioGRID) [PMID 28514442, 33961781]; SMC1A (BioGRID) [PMID 31010829]; SNW1 (IntAct/BioGRID) [PMID 20467437]; SOX2 (IntAct/BioGRID) [PMID 23667531]; SSBP1 (BioGRID) [PMID 19759019, 21659603]; SSBP2 (BioGRID) [PMID 19759019]; SSRP1 (BioGRID) [PMID 35271311]; ST6GAL1 (IntAct/BioGRID) [PMID 28514442, 33961781]; STAG2 (BioGRID) [PMID 31010829]; SUMO2 (BioGRID) [PMID 32786267]; SUPT5H (BioGRID) [PMID 35271311]; SUZ12 (BioGRID) [PMID 27634302]; TACSTD2 (BioGRID) [PMID 33961781]; TEAD2 (IntAct/BioGRID) [PMID 25609649]; TEX13B (BioGRID) [PMID 33961781]; TIPARP (BioGRID) [PMID 35439318]; TJP2 (BioGRID) [PMID 35831314]; TMIGD3 (BioGRID) [PMID 26186194]; TOP1 (BioGRID) [PMID 35271311]; TP53BP1 (IntAct/BioGRID) [PMID 29656893]; TPST2 (BioGRID) [PMID 33961781]; TRIM25 (BioGRID) [PMID 29117863].
INTS3 interacts with TRIM67 (BioGRID) [PMID 36215168]; UBA1 (IntAct) [PMID 25260751]; UBE2N (IntAct) [PMID 25260751]; UBE2V1 (IntAct) [PMID 25260751]; UBXN6 (BioGRID) [PMID 33961781]; VIRMA (BioGRID) [PMID 29507755]; WDR5 (BioGRID) [PMID 33022573]; WDR76 (BioGRID) [PMID 31353912]; ZBTB14 (IntAct/BioGRID) [PMID 25416956]; ZMYND8 (BioGRID) [PMID 20133760]; ZNF592 (BioGRID) [PMID 20133760]; ZNF687 (BioGRID) [PMID 20133760].
INTS3 is in a complex with INIP (IntAct) [PMID 14681455, 19605351, 19683501, 24630995]; INTS1 (IntAct/CORUM) [PMID 14681455, 16239144, 32647223, 32697989, 33548203]; INTS10 (IntAct/CORUM) [PMID 14681455, 16239144, 32647223, 32697989, 33548203]; INTS11 (IntAct/CORUM) [PMID 14681455, 16239144, 32647223, 32697989, 33548203]; INTS12 (IntAct/CORUM) [PMID 14681455, 16239144, 32647223, 32697989, 33548203]; INTS13 (IntAct) [PMID 14681455, 32647223, 32697989, 33548203]; INTS14 (IntAct) [PMID 14681455, 32647223, 32697989, 33548203]; INTS2 (IntAct/CORUM) [PMID 14681455, 16239144, 32647223, 32697989, 33548203]; INTS4 (IntAct/CORUM) [PMID 14681455, 16239144, 32647223, 32697989, 33548203]; INTS5 (IntAct/CORUM) [PMID 14681455, 16239144, 32647223, 32697989, 33548203]; INTS6 (IntAct/CORUM) [PMID 14681455, 16239144, 32647223, 32697989, 33548203]; INTS7 (IntAct/CORUM) [PMID 14681455, 16239144, 32647223, 32697989, 33548203]; INTS8 (IntAct/CORUM) [PMID 14681455, 16239144, 32647223, 32697989, 33548203]; INTS9 (IntAct/CORUM) [PMID 14681455, 16239144, 32647223, 32697989, 33548203]; NABP1 (IntAct) [PMID 14681455, 19605351, 19683501, 24630995]; NABP2 (IntAct) [PMID 14681455, 19605351, 19683501, 24630995]; POLR2A (CORUM) [PMID 16239144]; POLR2B (CORUM) [PMID 16239144].